# 3 iron, 4 sulfur cluster binding

Organism: Mus musculus
Source: Gene Ontology annotations
Aspect: molecular function
Evidence codes: IBA biological aspect of ancestor; IEA electronic annotation; ISO sequence orthology; ISS sequence or structural similarity

Binding to a 3 iron, 4 sulfur (3Fe-4S) cluster; this cluster consists of three iron atoms, with the inorganic sulfur atoms found between the irons and acting as bridging ligands. It is essentially a 4Fe-4S cluster with one iron missing.

Genes annotated directly (3):
- Sdhb (succinate dehydrogenase complex, subunit B, iron sulfur (Ip)): enables, ISS
- Aco1 (aconitase 1): enables, IBA; IEA; ISO
- Aco2 (aconitase 2, mitochondrial): enables, ISO

Identifier: GO:0051538
Synonyms: 3 Fe 4 S cluster binding; 3 iron, 4 sulphur cluster binding; 3Fe-4S cluster binding; iron-sulfur cluster 3Fe-4S binding; iron-sulphur cluster 3Fe-4S binding; triiron tetrasulfide cluster binding
Parent terms: is a iron-sulfur cluster binding
